GTPase-dependent fusogenic activity
Aspergillus nidulans FGSC A4, Gene Ontology annotations

A GTPase activity that mediates the joining of two lipid bilayers to form a single membrane.

Identifier: GO:0140523
Synonyms: membrane fusion GTPase activity
Parent terms: is a GTPase activity; is a fusogenic activity
Aspect: molecular function
Evidence codes: IEA electronic annotation

Genes annotated directly (1):
- ANIA_01093 (dynamin-related GTPase MGM1): enables, IEA
